endodermal cell fate specification (GO:0001714)
Homo sapiens, miEAA, GO Annotations indirect mature

microRNAs (72):
- hsa-miR-5695
- hsa-miR-1470
- hsa-miR-2113
- hsa-miR-6808-3p
- hsa-miR-3164
- hsa-miR-7158-3p
- hsa-miR-1181
- hsa-miR-4691-5p
- hsa-miR-203b-3p
- hsa-miR-21-5p
- hsa-miR-134-5p
- hsa-miR-129-5p
- hsa-miR-4667-3p
- hsa-miR-335-5p
- hsa-miR-375-3p
- hsa-miR-624-3p
- hsa-miR-151a-5p
- hsa-miR-371a-5p
- hsa-miR-3135b
- hsa-miR-125b-2-3p
- hsa-miR-8073
- hsa-miR-625-5p
- hsa-miR-302a-3p
- hsa-miR-181a-3p
- hsa-miR-638
- hsa-miR-122-5p
- hsa-miR-106b-5p
- hsa-miR-522-3p
- hsa-miR-4482-3p
- hsa-miR-4768-3p
- hsa-miR-450b-5p
- hsa-miR-4794
- hsa-miR-200b-5p
- hsa-miR-4786-5p
- hsa-miR-6079
- hsa-miR-412-3p
- hsa-miR-4457
- hsa-miR-429
- hsa-miR-6754-3p
- hsa-miR-4683
- hsa-miR-140-5p
- hsa-miR-7159-3p
- hsa-miR-34b-3p
- hsa-miR-146a-5p
- hsa-miR-145-5p
- hsa-miR-126-3p
- hsa-miR-34c-5p
- hsa-miR-3118
- hsa-miR-320a-3p
- hsa-miR-1287-5p
- hsa-miR-34a-5p
- hsa-miR-200a-5p
- hsa-miR-6828-5p
- hsa-miR-6502-3p
- hsa-miR-128-3p
- hsa-miR-4433a-3p
- hsa-miR-642a-5p
- hsa-miR-758-3p
- hsa-miR-513b-5p
- hsa-miR-6820-3p
- hsa-miR-221-5p
- hsa-miR-6792-3p
- hsa-miR-664a-5p
- hsa-miR-6734-3p
- hsa-miR-150-5p
- hsa-miR-3974
- hsa-miR-6888-5p
- hsa-miR-671-5p
- hsa-miR-5010-3p
- hsa-miR-7855-5p
- hsa-miR-340-5p
- hsa-miR-4793-5p
